cyanamide hydratase activity
Sus scrofa, Gene Ontology annotations

Catalysis of the reaction: urea = cyanamide + H2O.

Identifier: GO:0018820
Parent terms: is a hydro-lyase activity
Aspect: molecular function
Evidence codes: IEA electronic annotation

Genes annotated directly (2):
- CA2 (carbonic anhydrase 2): enables, IEA
- CA1 (carbonic anhydrase 1): enables, IEA
